GO term: ribosomal small subunit biogenesis
Species: Caenorhabditis elegans
Database: Gene Ontology annotations
Description: A cellular process that results in the biosynthesis of constituent macromolecules, assembly, and arrangement of constituent parts of a small ribosomal subunit; includes transport to the sites of protein synthesis.
Identifier: GO:0042274
Synonyms: ribosomal small subunit biogenesis and assembly
Parent terms: is a ribonucleoprotein complex biogenesis; part of ribosome biogenesis
Child terms with annotated genes: ribosomal small subunit assembly (8); maturation of SSU-rRNA (49)
Aspect: biological process
Evidence codes: IBA biological aspect of ancestor; IEA electronic annotation; ISS sequence or structural similarity

Genes annotated directly (8):
- rps-9 (Small ribosomal subunit protein uS4): involved in, ISS; IBA
- nath-10 (RNA cytidine acetyltransferase): involved in, ISS; IEA
- rps-12 (Small ribosomal subunit protein eS12): involved in, ISS; IBA
- E02H1.6 (Adenylate kinase isoenzyme 6 homolog): involved in, IEA
- nobh-1 (RNA-binding protein NOB1): involved in, IEA
- T23D8.3 (Protein LTV1 homolog): involved in, IEA; IBA
- ZK795.3 (Brix domain-containing protein ZK795.3): involved in, IBA; IEA
- Y61A9LA.10 (Bms1-type G domain-containing protein): involved in, IEA

Genes annotated directly: involved in, ISS (8):
E02H1.1 pno-1 rps-13 rps-14 rps-5 rps-6 rps-8 ZK1127.5

Genes annotated directly: involved in, IBA (6):
- gldi-11 (Ribosomal RNA-processing protein 14/surfeit locus protein 6 C-terminal domain-containing protein;SURF6 homolog gldi-11)
- C48B6.2 (U3 small nucleolar ribonucleoprotein imp3)
- nol-6 (Nucleolar protein 6)
- rps-7 (Small ribosomal subunit protein eS7)
- Y52B11A.10 (MI domain-containing protein)
- Y45F10D.7 (Small-subunit processome Utp21 domain-containing protein)

Further genes annotated to more specific terms (48):
- nol-10 (NUC153 domain-containing protein)
- lpd-2 (LiPid Depleted)
- dcaf-13 (DDB1- and CUL4-associated factor 13)
- eral-1 (GTPase Era, mitochondrial)
- rps-16 (Small ribosomal subunit protein uS9)
- rrsr-1 (Ribosome biogenesis regulatory protein homolog)
- rps-28 (Small ribosomal subunit protein eS28)
- ddx-52 (putative ATP-dependent RNA helicase DDX52)
- C34E10.10 (rRNA-processing protein UTP23 homolog)
- riok-2 (Serine/threonine-protein kinase RIO2)
- ZK792.5 (Nucleolar protein 9)
- F55F8.3 (Periodic tryptophan protein 2 homolog)
- T01B7.5 (Sas10 C-terminal domain-containing protein)
- Y53C12B.1 (U3 small nucleolar RNA-associated protein 13 C-terminal domain-containing protein)
- rps-19 (Small ribosomal subunit protein eS19)
- tag-151 (Pre-rRNA-processing protein TSR1 homolog)
- aatf-1 (Protein BFR2)
- T02H6.1 (WD_REPEATS_REGION domain-containing protein)
- F30A10.9 (PIN domain-containing protein)
- tsr-2 (Pre-rRNA-processing protein TSR2 homolog)
- popl-1 (Ribonucleases P/MRP protein subunit popl-1)
- Y54E5B.2 (WD_REPEATS_REGION domain-containing protein)
- T20B12.3 (nucleolar complex associated 4)
- rps-21 (Small ribosomal subunit protein eS21)
- rpsa-1 (Small ribosomal subunit protein uS2)
- nol-14 (Nucleolar protein 14)
- F13H8.2 (Small-subunit processome Utp12 domain-containing protein)
- let-716 (rRNA biogenesis protein RRP5)
- B0280.9 (U3 small nucleolar RNA-associated protein 18 homolog)
- K05C4.5 (WD_REPEATS_REGION domain-containing protein)
- glh-4 (ATP-dependent RNA helicase glh-4)
- riok-3 (Serine/threonine-protein kinase RIO3)
- utp-20 (DRIM domain-containing protein)
- ZC434.4 (Ribosomal RNA-processing protein 7 homolog)
- wdr-46 (WD repeat-containing protein 46)
- T22H9.1 (rRNA biogenesis protein RRP36)
- F57B10.8 (Activator of basal transcription 1)
- lsm-6 (U6 snRNA-associated Sm-like protein LSm6)
- snu-13 (Small nuclear ribonucleoprotein associated homolog 13)
- T10B5.3 (Small-subunit processome Utp12 domain-containing protein;Utp12 domain-containing protein)
- noa-1 (G domain-containing protein)
- rha-2 (Putative ATP-dependent RNA helicase rha-2)
- riok-1 (Serine/threonine-protein kinase RIO1)
- srfb-1 (Serum response factor-binding protein 1)
- C04H5.1 (Multifunctional methyltransferase subunit TRM112-like protein)
- toe-1 (HEAT repeat-containing protein 1 homolog)
- Y41C4A.9 (Digestive organ expansion factor homolog)
- F54C9.9 (Protein KRI1 homolog)
